Category: mRNA functions: processing: RNA exosome
Species: Caenorhabditis elegans
Database: WormCat

Genes (7):
exos-1, exos-2, exos-3, exos-4.2, exos-7, exos-8, exos-9
